# AAA 5

Organism: Homo sapiens
Source: Enrichr library Pfam InterPro Domains
Set type: genes whose proteins contain a domain or belong to a family
Resource: ftp://ftp.ebi.ac.uk/pub/databases/interpro/

Genes (13):
ASB14, DNAH11, DNAH2, DNAH3, DNAH5, DNAH6, DNAH7, DNAH8, DNAH9, DYNC1H1, IPR011704, MDN1, VWA8
